response to calcium ion (GO:0051592)
Mus musculus, miEAA, GO Annotations indirect mature

microRNAs (115):
mmu-let-7b-5p mmu-let-7e-5p mmu-miR-1187 mmu-miR-1195 mmu-miR-1198-5p mmu-miR-1199-5p mmu-miR-124-3p mmu-miR-126a-3p mmu-miR-129-5p mmu-miR-132-3p mmu-miR-133a-3p mmu-miR-136-5p mmu-miR-149-5p mmu-miR-15a-5p mmu-miR-17-5p mmu-miR-181a-5p mmu-miR-184-3p mmu-miR-185-5p mmu-miR-186-5p mmu-miR-188-3p mmu-miR-1896 mmu-miR-1897-5p mmu-miR-190a-5p mmu-miR-1943-5p mmu-miR-199a-3p
mmu-miR-199a-5p mmu-miR-19b-3p mmu-miR-1a-3p mmu-miR-1b-5p mmu-miR-203-3p mmu-miR-20a-5p mmu-miR-212-5p mmu-miR-216b-5p mmu-miR-223-3p mmu-miR-24-3p mmu-miR-26a-5p mmu-miR-297a-5p mmu-miR-297b-3p mmu-miR-301b-3p mmu-miR-3057-3p mmu-miR-3088-3p mmu-miR-3089-5p mmu-miR-30a-5p mmu-miR-30c-5p mmu-miR-30e-5p mmu-miR-3103-3p mmu-miR-3108-5p mmu-miR-324-3p mmu-miR-329-3p mmu-miR-338-5p
mmu-miR-340-5p mmu-miR-344d-3p mmu-miR-344e-3p mmu-miR-3470a mmu-miR-3473a mmu-miR-34a-5p mmu-miR-34b-5p mmu-miR-362-3p mmu-miR-362-5p mmu-miR-363-5p mmu-miR-377-3p mmu-miR-410-3p mmu-miR-425-5p mmu-miR-433-3p mmu-miR-451a mmu-miR-466a-3p mmu-miR-466a-5p mmu-miR-466b-3p mmu-miR-466c-3p mmu-miR-466d-3p mmu-miR-466d-5p mmu-miR-466e-3p mmu-miR-466e-5p mmu-miR-466f mmu-miR-466f-3p
mmu-miR-466h-3p mmu-miR-466h-5p mmu-miR-466i-3p mmu-miR-466i-5p mmu-miR-466j mmu-miR-466k mmu-miR-466l-5p mmu-miR-466m-3p mmu-miR-466m-5p mmu-miR-466n-5p mmu-miR-466o-3p mmu-miR-466p-3p mmu-miR-466p-5p mmu-miR-467f mmu-miR-467g mmu-miR-471-3p mmu-miR-488-3p mmu-miR-499-5p mmu-miR-501-5p mmu-miR-5101 mmu-miR-5107-5p mmu-miR-511-3p mmu-miR-5110 mmu-miR-5124a mmu-miR-5125
mmu-miR-5135 mmu-miR-541-5p mmu-miR-590-3p mmu-miR-669f-3p mmu-miR-669m-3p mmu-miR-669m-5p mmu-miR-692 mmu-miR-696 mmu-miR-703 mmu-miR-7b-5p mmu-miR-876-5p mmu-miR-882 mmu-miR-883a-5p mmu-miR-883b-5p mmu-miR-9-5p
